# ARNTL2 (basic helix-loop-helix ARNT like 2)

Organism: Homo sapiens
Source: ChEA3 tissue library, hematopoietic
Content: genes co-expressed with the factor in samples of this tissue

Co-expressed genes (300):
COL20A1, KCNG4, ADGRG2, AVIL, RP11-401F2.2, TMEM45B, TRABD2A, AC156455.2, ACSM2B, SYTL2, RP11-184B22.2, LRWD1, EFCAB11, ATP1A4, CYP20A1, PINLYP, DCDC1, SPATA31F2P, PTPN14, CNDP1, SCIN, RP11-927P21.4, IGHVII-30-43, MYO15A, AC073464.11,
CASP16P, RDH16, ZNF442, KRTAP19-11P, CST12P, RP11-541G7.4, CRPPA, FBLIM1, GNAL, TRBV22OR9-2, AC025335.1, RP11-32B5.5, KRTAP12-2, FGF13, RP11-802H3.1, RP11-153I24.5, CTB-14A14.1, RPS18P1, RP11-359M6.2, CYP1A2, RP11-12N13.2, CTD-2008P7.7, CDC20B, OR3A5P, FOXK1,
TAAR9, NYAP2, FAAP20, RP11-849H4.2, POTEC, NEK4P1, SAG, RP11-138C24.2, PKD1L2, OR9I3P, RP11-444C12.1, LLGL2, CCDC144CP, SLC14A2, SYT12, WFDC1, AC009237.10, MOBP, TMPRSS7, NUPR1, SSTR2, APOA4, PDE4C, VIPR2, DNAAF1,
ST8SIA5, SERAC1, MACC1, RPL23AP34, OR11J2P, APOBEC1, RP11-325O24.2, SLCO1A2, DOCK8-AS1, GALNTL5, CSNK1G3, TEX28, RP1-101K10.4, NIPAL1, ST13P16, CABP2, PTGIR, TSPAN10, TTC7B, RP11-386I23.1, AACS, ZNF382, GNRHR2, CATSPERG, EML1,
CDKL5, RP5-1114G22.1, ZNF774, ASNSP6, ZNF285, RP11-19J5.1, DYNLT3P1, ATE1OSP, AC098614.2, C5AR2, AP000351.3, PEDS1, PKNOX1, TCTN1, TSLIG3C, CFAP221, MOXD2P, CA5A, NBPF15, ZNF492, PIGBOS1, MARVELD3, GLB1L3, ETFBKMT, FHAD1,
PCDHA4, RP11-716D19.1, RP11-440G2.2, LECT2, BMPR1A, OR11H12, COLEC12, BCL2L12P1, RP11-313I2.6, SLC3A1, SSX11P, CRYGN, CNTNAP3B, PTGES3L, MDFIC, CTC-539A10.7, CCDC90B, ACBD7, SOX13, PNLIPP1, C2orf72, ZNF786, SIGLECL1, SYT5, JHY,
APELA, GPR157, SCRG1, PHLDB1, PDE6A, IGHVII-23-1, L2HGDH, AC079781.8, USHBP1, TNR, TMEM235, FAM228B, OR52E4, MICA, CYP4F8, FBXO27, HYAL4, RP11-143H17.1, LARGE1, SLC1A6, ZNF599, KCNA7, RAD51D, PIF1, ZNF320,
FBXO48, PNMA2, MAS1, OR1G1, SLC16A4, L1TD1, ZNF554, SUMF1, C8orf34, LIPG, RBFA, GJC1, SCN3B, AP4S1, ALDH7A1, TFAP4, UBOX5, MPV17L, DACT3, LGALS4, RP11-32B5.2, HINFP, NICN1, RP11-402K9.1, ZNF200,
FBXL18, ACTRT1, ARMC9, TVP23CP2, ZNF681, IL23R, TLCD2, ADAMTSL3, KLRD1, ZNF519, CYB5R5, RYR2, RIMS2, SLC22A25, ZNF429, RP11-536C10.3, ZNF625, ZNF713, PROSER3, CTPS2, RSPH3, ZBTB8B, NR1I3, P2RX5-TAX1BP3, MRPS5,
RPH3A, TNFRSF19, TRIM4, RP11-111M22.2, MTND2P7, HPS3, IGLVIV-66-1, PLA2G4C, PTPN2P2, SORBS2, WDR97, ZNF462, MTCO1P49, GHR, ARL10, POTEI, PSPN, ZNF793, PIPOX, MED18, LMNTD1, ZNF674, ZNF702P, LINC03042, BARX2,
SSH1, STRA6, RNF6P1, STK3, TACC2, CTD-2132H18.3, ZFR2, PPP5D1P, KCNJ6, APBA3, GALR1, DSG3, MARCHF1, ZNF766, NYX, C16orf89, SLC35E3, POLN, RP11-286N22.8, TMEM154, CA6, ADGRF1, CYP21A1P, ADAMTS4, AC009967.3,
RP11-1137G4.4, RP11-794P6.2, HAMP, ZNF486, GSDMB, SETMAR, HTRA4, DMC1, CFAP263, GEMIN6, RP11-294O2.1, RP11-345F18.1, MARCKSL1P2, ABCA8, INTU, NALCN, CYP3A5, C12orf60, CABP4, C1orf167, TMEM192, MAPK8IP2, RP11-327P2.7, MORN1, SCN3A
